Organism: Homo sapiens
Source: ChEA3, ARCHS4 co-expression library
Content: the 300 genes whose expression follows the factor's most closely across public RNA-seq samples

Co-expressed genes (300):
MYH6, NKX2-6, MYL7, MYBPC3, GJA3, MYL4, TNNT2, TBX20, HSPB7, POPDC2, MYL3, HCN4, MMP15, UNC45B, DOK4, FHOD3, PKP2, CHCHD10, NEBL, GATA4, TNNI3, PLN, SCN5A, SMYD1, TECRL,
EMC10, MYOZ2, TNNC1, FABP3, SNTA1, CSRP3, ALPK2, RYR2, MYOM1, HRC, PALM2AKAP2, ACTN2, OBSL1, JPH2, LRRN4, LRRC10, LDB3, KIF26B, MYH7, FHL2, SYNPO2L, ADPRHL1, MYOCD, XIRP1, CASQ2,
NPPB, FBN2, TNNI1, SMPX, IRX4, SLC4A3, MYO18B, NPPA, GATA5, SMAD6, RBM24, PPP1R12B, MYZAP, SMO, TSPAN9, SORBS2, ANKRD1, POPDC1, TBX5, SPHKAP, CORIN, SLC8A1, CCHCR1, SLC25A4, COL18A1,
ADCY5, CKMT2, CDK16, FILIP1, B4GALNT3, CTNNA3, GATA6, SPEG, SLC27A6, HMX1, ALPK3, STYXL2, ANKRD63, ZNF219, TBX1, TPM1, FLNC, WNT2, LAMB2, RBM20, ATP2A2, PDLIM5, ITGB1BP2, COL22A1, IGHJ3,
NMRK2, NCLN, MYH7B, H2AX, MYL9, NCOR1P3, NPY6RP, DDX54, MYOM2, SAMD11, LRRC61, TNNI3K, MAZ, PRSS42P, RXRG, BMP5, ZNF503, BAMBI, DPP3P2, CSDC2, MYLK3, GYS1, SENP3, OBSCN, MYL2,
ADCY6, MRPS12, CACNA1C, CNN1, PTP4A3, MFN2, CRIP2, SIPA1L2, RPL27, HSPB3, XPO4, SRL, MTA1, CCDC141, MLIP, PGM5, PFKP, PLEKHA7, HAND2, LAMA2, HOXD13, TCAP, RBPMS2, ACTC1, PRMT7,
LMOD2, FITM1, TRIM28, CGNL1, NID2, MTUS2, DMPK, ZNF703, SLC25A10, DES, RNF207, CORO6, MB, ISYNA1, TTN, HHATL, TRIP6, HSPBP1, PRSS44P, DACT1, ASB2, NAA10, POLD2, ACO2, SMG5,
TRIM55, CHRM2, PROSER2, LBH, ZNF598, MYO18A, SVIL, UBE2M, IRF2BP1, FOXC1, MRPS16, LTBP1, CPT1B, ELP5, SH3BGR, ZNF768, CDT1, TRIM63, BMP2, SRM, WNT3A, ENTREP1, COL4A5, SMTNL2, CCDC106,
UNC5B, RASL10B, ABCD1P5, CAPN15, HOXC9, PRPF19, ADRA2C, SYDE1, MIB2, SLC41A1, HEY2, KIF1C, CBX3P9, HES4, ADAM11, MRPL12, PRKACA, CEP170B, INO80E, GPC1, PKN3, PHB2, RPL38, IRX6, PRKACG,
GOT1, CDC34, TMEM201, EPHB3, MEA1, DCXR, EEF1A2, EXTL3, CLUH, PPP2R3B, P2RY11, PRR22, PNMA6A, SRF, ATAD3A, PSENEN, STK11, DPH2, MEF2A, PRDM13, FGF6, IRX3, WNK2, EDF1, E2F1,
KDM5C, RRM2P2, TRIM54, CDKN2A, HSF1, AKT1S1, PXDNL, GTF3C1, PLPP7, TELO2, IRAK1, DNPH1, MBD3, NEXN, STRN4, INPP5A, RPS2, OGDH, CARM1, RPL6P27, MEGF8, ITGA7, CCDC8, ZNF512B, NELFB,
PPP1R13B, MXRA7, PACSIN3, PDK1, MYBL2, MAGEA11, VEGFB, NUDT4, PRSS35, TRBV3-1, HOXA11, PPFIA4, POLRMT, SLC12A4, GPI, LRP3, RRAD, DVL1, RAC3, NR2F6, SIX5, KIF26A, ZNF358, RNF40, TMEM132E

Transcription factor: NKX25
